hinge region between urothelial plaques of apical plasma membrane
Mus musculus, Gene Ontology annotations

A narrow rim of non-thickened membrane in between urothelial plaques in apical plasma membrane.

Identifier: GO:0120003
Parent terms: is a plasma membrane region; part of apical plasma membrane
Aspect: cellular component
Evidence codes: IMP mutant phenotype

Genes annotated directly (1):
- Mal (myelin and lymphocyte protein, T cell differentiation protein): is active in, IMP PMID:22323295
